Gene group: Nuclear receptor subfamily 1 group D (NR1D)
Species: Homo sapiens
Database: HGNC gene groups
Identifier: HGNC group 2072
Parent terms: subgroup of Nuclear hormone receptors (NR)

Members (2):
- NR1D1 (nuclear receptor subfamily 1 group D member 1)
- NR1D2 (nuclear receptor subfamily 1 group D member 2)
